Organism: Homo sapiens
Source: Human Phenotype Ontology gene annotations

Genes with this phenotype in their diseases (122):
- NCF1 (neutrophil cytosolic factor 1): Williams syndrome (ORPHA:904, occasional)
- PAX8 (paired box 8): Thyroid ectopia (ORPHA:95712, occasional)
- DAO (D-amino acid oxidase): Amyotrophic lateral sclerosis (ORPHA:803, frequent)
- EIF4H (eukaryotic translation initiation factor 4H): Williams syndrome (ORPHA:904, occasional)
- TARS1 (threonyl-tRNA synthetase 1): Trichothiodystrophy (ORPHA:33364, occasional)
- CARS1 (cysteinyl-tRNA synthetase 1): Trichothiodystrophy (ORPHA:33364, occasional)
- MPLKIP (M-phase specific PLK1 interacting protein): Trichothiodystrophy (ORPHA:33364, occasional)
- CLIP2 (CAP-Gly domain containing linker protein 2): Williams syndrome (ORPHA:904, occasional)
- NF1 (neurofibromin 1): Hereditary pheochromocytoma-paraganglioma (ORPHA:29072, frequent)
- VHL (von Hippel-Lindau tumor suppressor): Hereditary pheochromocytoma-paraganglioma (ORPHA:29072, frequent); Sporadic pheochromocytoma/secreting paraganglioma (ORPHA:276621, frequent)
- PLIN4 (perilipin 4): vacuolar Neuromyopathy (OMIM:601846)
- CRYAB (crystallin alpha B): Alpha-B crystallin-related late-onset myopathy (ORPHA:399058, very frequent)
- COQ2 (coenzyme Q2, polyprenyltransferase): Multiple system atrophy, cerebellar type (ORPHA:227510, frequent)
- SPEG (striated muscle enriched protein kinase): Autosomal recessive centronuclear myopathy (ORPHA:169186, occasional)
- GTF2I (general transcription factor IIi): Williams syndrome (ORPHA:904, occasional)
- LIMK1 (LIM domain kinase 1): Williams syndrome (ORPHA:904, occasional)
- KCNK9 (potassium two pore domain channel subfamily K member 9): Birk-Barel syndrome (ORPHA:166108, frequent)
- RNASEH1 (ribonuclease H1): progressive external ophthalmoplegia with mitochondrial DNA deletions, autosomal recessive 2 (OMIM:616479, 2/4)
- KMT2B (lysine methyltransferase 2B): Dystonia 28 (ORPHA:589618, occasional); dystonia 28, childhood-onset (OMIM:617284)
- TMEM127 (transmembrane protein 127): Hereditary pheochromocytoma-paraganglioma (ORPHA:29072, frequent)
- ANXA11 (annexin A11): Amyotrophic lateral sclerosis (ORPHA:803, frequent)
- VCP (valosin containing protein): Amyotrophic lateral sclerosis (ORPHA:803, frequent)
- OPTN (optineurin): Amyotrophic lateral sclerosis (ORPHA:803, frequent)
- GFAP (glial fibrillary acidic protein): Alexander disease type II (ORPHA:363722, frequent)
- RFC2 (replication factor C subunit 2): Williams syndrome (ORPHA:904, occasional)
- DNAJC30 (DnaJ heat shock protein family (Hsp40) member C30): Williams syndrome (ORPHA:904, occasional)
- BUD23 (BUD23 rRNA methyltransferase and ribosome maturation factor): Williams syndrome (ORPHA:904, occasional)
- GTF2H5 (general transcription factor IIH subunit 5): Trichothiodystrophy (ORPHA:33364, occasional)
- HNRNPA2B1 (heterogeneous nuclear ribonucleoprotein A2/B1): oculopharyngeal muscular dystrophy 2 (OMIM:620460, 5/5)
- ABCB7 (ATP binding cassette subfamily B member 7): X-linked sideroblastic anemia with ataxia (OMIM:301310, 2/2)
- TBL2 (transducin beta like 2): Williams syndrome (ORPHA:904, occasional)
- SDHA (succinate dehydrogenase complex flavoprotein subunit A): Hereditary pheochromocytoma-paraganglioma (ORPHA:29072, frequent)
- SOD1 (superoxide dismutase 1): Amyotrophic lateral sclerosis (ORPHA:803, frequent)
- HK1 (hexokinase 1): Charcot-Marie-Tooth disease type 4G (OMIM:605285, 1/21)
- SBF2 (SET binding factor 2): Charcot-Marie-Tooth disease type 4B2 (ORPHA:99956, frequent)
- CHMP2B (charged multivesicular body protein 2B): Amyotrophic lateral sclerosis (ORPHA:803, frequent)
- METTL27 (methyltransferase like 27): Williams syndrome (ORPHA:904, occasional)
- FTL (ferritin light chain): neuroferritinopathy (OMIM:606159); Neuroferritinopathy (ORPHA:157846, frequent)
- GLT8D1 (glycosyltransferase 8 domain containing 1): Amyotrophic lateral sclerosis (ORPHA:803, frequent)
- MAX (MYC associated transcriptional regulator X): Hereditary pheochromocytoma-paraganglioma (ORPHA:29072, frequent)
- MFN2 (mitofusin 2): Autosomal dominant Charcot-Marie-Tooth disease type 2A2 (ORPHA:99947, occasional)
- TUBB4A (tubulin beta 4A class IVa): Primary dystonia, DYT4 type (ORPHA:98805, very frequent); torsion dystonia 4 (OMIM:128101, 6/8)
- FH (fumarate hydratase): Hereditary pheochromocytoma-paraganglioma (ORPHA:29072, frequent)
- GTF2IRD2 (GTF2I repeat domain containing 2): Williams syndrome (ORPHA:904, occasional)
- DGUOK (deoxyguanosine kinase): autosomal recessive progressive external ophthalmoplegia with mitochondrial DNA deletions 4 (OMIM:617070, 2/6); Adult-onset multiple mitochondrial DNA deletion syndrome due to DGUOK deficiency (ORPHA:329314, occasional)
- FUS (FUS DNA/RNA binding protein): Amyotrophic lateral sclerosis (ORPHA:803, frequent)
- RET (ret proto-oncogene): Hereditary pheochromocytoma-paraganglioma (ORPHA:29072, frequent); Sporadic pheochromocytoma/secreting paraganglioma (ORPHA:276621, frequent)
- NEK1 (NIMA related kinase 1): Amyotrophic lateral sclerosis (ORPHA:803, frequent)
- POLG (DNA polymerase gamma, catalytic subunit): progressive external ophthalmoplegia with mitochondrial DNA deletions, autosomal recessive 1 (OMIM:258450)
- TWNK (twinkle mtDNA helicase): progressive external ophthalmoplegia with mitochondrial DNA deletions, autosomal dominant 3 (OMIM:609286)
- RRM2B (ribonucleotide reductase regulatory TP53 inducible subunit M2B): progressive external ophthalmoplegia with mitochondrial DNA deletions, autosomal dominant 5 (OMIM:613077, 1/7)
- EPAS1 (endothelial PAS domain protein 1): Sporadic pheochromocytoma/secreting paraganglioma (ORPHA:276621, frequent)
- TREM2 (triggering receptor expressed on myeloid cells 2): Amyotrophic lateral sclerosis (ORPHA:803, frequent)
- NEU1 (neuraminidase 1): Juvenile sialidosis type 2 (ORPHA:93399, occasional)
- PFN1 (profilin 1): Amyotrophic lateral sclerosis (ORPHA:803, frequent)
- PANK2 (pantothenate kinase 2): pantothenate kinase-associated neurodegeneration (OMIM:234200)
- ERCC3 (ERCC excision repair 3, TFIIH core complex helicase subunit): Trichothiodystrophy (ORPHA:33364, occasional)
- CFAP410 (cilia and flagella associated protein 410): Amyotrophic lateral sclerosis (ORPHA:803, frequent)
- SDHB (succinate dehydrogenase complex iron sulfur subunit B): Hereditary pheochromocytoma-paraganglioma (ORPHA:29072, frequent); Sporadic pheochromocytoma/secreting paraganglioma (ORPHA:276621, frequent)
- DCTN1 (dynactin subunit 1): Amyotrophic lateral sclerosis (ORPHA:803, frequent)
- THAP1 (THAP domain containing 1): torsion dystonia 6 (OMIM:602629)
- SQSTM1 (sequestosome 1): Amyotrophic lateral sclerosis (ORPHA:803, frequent)
- HNRNPA1 (heterogeneous nuclear ribonucleoprotein A1): Amyotrophic lateral sclerosis (ORPHA:803, frequent)
- BAZ1B (bromodomain adjacent to zinc finger domain 1B): Williams syndrome (ORPHA:904, occasional)
- PRPH (peripherin): Amyotrophic lateral sclerosis (ORPHA:803, frequent)
- AR (androgen receptor): Kennedy disease (ORPHA:481, very frequent)
- TBK1 (TANK binding kinase 1): Amyotrophic lateral sclerosis (ORPHA:803, frequent)
- ERBB4 (erb-b2 receptor tyrosine kinase 4): Amyotrophic lateral sclerosis (ORPHA:803, frequent)
- DBR1 (debranching RNA lariats 1): Trichothiodystrophy (ORPHA:33364, occasional)
- MGME1 (mitochondrial genome maintenance exonuclease 1): Progressive external ophthalmoplegia-myopathy-emaciation syndrome (ORPHA:352447, frequent); mitochondrial DNA depletion syndrome 11 (OMIM:615084, 2/6)
- GLE1 (GLE1 RNA export mediator): Amyotrophic lateral sclerosis (ORPHA:803, frequent)
- MATR3 (matrin 3): Amyotrophic lateral sclerosis (ORPHA:803, frequent)
- CHCHD10 (coiled-coil-helix-coiled-coil-helix domain containing 10): Amyotrophic lateral sclerosis (ORPHA:803, frequent)
- RYR1 (ryanodine receptor 1): Autosomal recessive centronuclear myopathy (ORPHA:169186, occasional)
- GTF2E2 (general transcription factor IIE subunit 2): Trichothiodystrophy (ORPHA:33364, occasional)
- SDHAF2 (succinate dehydrogenase complex assembly factor 2): Hereditary pheochromocytoma-paraganglioma (ORPHA:29072, frequent)
- NEFH (neurofilament heavy chain): Amyotrophic lateral sclerosis (ORPHA:803, frequent)
- GTF2IRD1 (GTF2I repeat domain containing 1): Williams syndrome (ORPHA:904, occasional)
- VPS37D (VPS37D subunit of ESCRT-I): Williams syndrome (ORPHA:904, occasional)
- ATXN2 (ataxin 2): Amyotrophic lateral sclerosis (ORPHA:803, frequent)
- ANG (angiogenin): Amyotrophic lateral sclerosis (ORPHA:803, frequent)
- ERCC2 (ERCC excision repair 2, TFIIH core complex helicase subunit): Trichothiodystrophy (ORPHA:33364, occasional)
- TPK1 (thiamin pyrophosphokinase 1): childhood encephalopathy due to thiamine pyrophosphokinase deficiency (OMIM:614458, 1/5)
- EDA (ectodysplasin A): X-linked hypohidrotic ectodermal dysplasia (OMIM:305100)
- BIN1 (bridging integrator 1): Autosomal recessive centronuclear myopathy (ORPHA:169186, occasional); myopathy, centronuclear, 2 (OMIM:255200)
- PABPN1 (poly(A) binding protein nuclear 1): Oculopharyngeal muscular dystrophy (ORPHA:270, frequent)
- ASAH1 (N-acylsphingosine amidohydrolase 1): Farber disease (ORPHA:333, occasional)
- NKX2-5 (NK2 homeobox 5): Thyroid ectopia (ORPHA:95712, occasional)
- DLST (dihydrolipoamide S-succinyltransferase): Hereditary pheochromocytoma-paraganglioma (ORPHA:29072, frequent)
- SDHC (succinate dehydrogenase complex subunit C): Hereditary pheochromocytoma-paraganglioma (ORPHA:29072, frequent)
- FIG4 (FIG4 phosphoinositide 5-phosphatase): Amyotrophic lateral sclerosis (ORPHA:803, frequent)
- LRP12 (LDL receptor related protein 12): oculopharyngodistal myopathy 1 (OMIM:164310, 1/1); Amyotrophic lateral sclerosis (ORPHA:803, frequent)
- CAPN15 (calpain 15): oculogastrointestinal-neurodevelopmental syndrome (OMIM:619318, 1/5)
- KIF1B (kinesin family member 1B): Hereditary pheochromocytoma-paraganglioma (ORPHA:29072, frequent)
- STX1A (syntaxin 1A): Williams syndrome (ORPHA:904, occasional)
- RNF113A (ring finger protein 113A): Trichothiodystrophy (ORPHA:33364, occasional)
- GNAL (G protein subunit alpha L): dystonia 25 (OMIM:615073)
- FXN (frataxin): Friedreich ataxia (ORPHA:95, occasional)
- KCTD17 (potassium channel tetramerization domain containing 17): myoclonic dystonia 26 (OMIM:616398)
- FKBP6 (FKBP prolyl isomerase family member 6 (inactive)): Williams syndrome (ORPHA:904, occasional)
- TTC19 (tetratricopeptide repeat domain 19): mitochondrial complex III deficiency nuclear type 2 (OMIM:615157, 2/4)
- DNMT3A (DNA methyltransferase 3 alpha): Sporadic pheochromocytoma/secreting paraganglioma (ORPHA:276621, frequent)
- SLC25A11 (solute carrier family 25 member 11): Hereditary pheochromocytoma-paraganglioma (ORPHA:29072, frequent)
- TAF15 (TATA-box binding protein associated factor 15): Amyotrophic lateral sclerosis (ORPHA:803, frequent)
- UBQLN2 (ubiquilin 2): Amyotrophic lateral sclerosis (ORPHA:803, frequent)
- MDH2 (malate dehydrogenase 2): Hereditary pheochromocytoma-paraganglioma (ORPHA:29072, frequent)
- TTN (titin): Autosomal recessive centronuclear myopathy (ORPHA:169186, occasional)
- TMEM270 (transmembrane protein 270): Williams syndrome (ORPHA:904, occasional)
- HSPG2 (heparan sulfate proteoglycan 2): Schwartz-Jampel syndrome (ORPHA:800, occasional)
- VAPB (VAMP associated protein B and C): Amyotrophic lateral sclerosis (ORPHA:803, frequent)
- CD40LG (CD40 ligand): hyper-IgM syndrome type 1 (OMIM:308230, 1/1)
- SLC5A7 (solute carrier family 5 member 7): congenital myasthenic syndrome 20 (OMIM:617143, 1/5)
- ELN (elastin): Williams syndrome (ORPHA:904, occasional)
- CCNF (cyclin F): Amyotrophic lateral sclerosis (ORPHA:803, frequent)
- DNAJB2 (DnaJ heat shock protein family (Hsp40) member B2): neuronopathy, distal hereditary motor, autosomal recessive 5 (OMIM:614881, 1/3)
- PRKRA (protein activator of interferon induced protein kinase EIF2AK2): Dystonia 16 (ORPHA:210571, frequent); dystonia 16 (OMIM:612067)
- UNC13A (unc-13 homolog A): Amyotrophic lateral sclerosis (ORPHA:803, frequent)
- TARDBP (TAR DNA binding protein): Amyotrophic lateral sclerosis (ORPHA:803, frequent)
- CIZ1 (CDKN1A interacting zinc finger protein 1): Adult-onset cervical dystonia, DYT23 type (ORPHA:420492, frequent)
- SIL1 (SIL1 nucleotide exchange factor): Marinesco-Sjögren syndrome (ORPHA:559, very frequent)
- AARS1 (alanyl-tRNA synthetase 1): Trichothiodystrophy (ORPHA:33364, occasional)
- SDHD (succinate dehydrogenase complex subunit D): Hereditary pheochromocytoma-paraganglioma (ORPHA:29072, frequent); Sporadic pheochromocytoma/secreting paraganglioma (ORPHA:276621, frequent)

Further genes annotated to more specific terms (26):
ACTB ADGRG1 ALDH18A1 ALDH3A2 ALS2 ATP5MC3 B4GALNT1 COL6A3 CYP27A1 GNAS HMBS HTRA1 NONO NOTCH3 NUS1 PI4KA POLR1A RARS1 SEC31A SRPX2 STX16 TGM6 TSPOAP1 VPS11 VPS13A
ZFYVE26

Phenotype: Dysphonia
Difficulty in speaking due to a physical disorder of the mouth, tongue, throat, or vocal cords. Associated with a known physical or neurological cause.
Identifier: HP:0001618
Synonyms: Inability to produce voice sounds; Voice change
Parent terms: is a Abnormality of the voice
Child terms with annotated genes: Pseudobulbar paralysis (23); Laryngeal dystonia (15)
